Phenotype: cryptophthalmos
Species: Mus musculus
Database: Mouse Genome Informatics, Mammalian Phenotype annotations of single-gene genotypes
Description: congenital anomaly in which the skin is continuous over the eyeball without any indication of the formation of eyelids
Identifier: MP:0005242
Parent terms: is a absent eyelids

Genes whose perturbation gives this phenotype (3):
- Fras1 (Fraser extracellular matrix complex subunit 1): Fras1<bl>/Fras1<bl> PMID:12766769; Fras1<tm1Chpk>/Fras1<tm1Chpk> PMID:12766770
- Frem1 (Fras1 related extracellular matrix protein 1): Frem1<crf11>/Frem1<crf11> PMID:23536828; Frem1<tm1Ksek>/Frem1<tm1Ksek> PMID:16880404; Frem1<bat>/Frem1<bat> PMID:15345741; 1 more
- Frem2 (Fras1 related extracellular matrix protein 2): Frem2<my-Ucl>/Frem2<my-Ucl> PMID:15838507; Frem2<ne>/Frem2<ne>; Frem2<b2b1562Clo>/Frem2<b2b1562Clo>; 3 more
